Organism: Escherichia coli K-12
Source: Gene Ontology annotations
Aspect: biological process
Evidence codes: IBA biological aspect of ancestor

Genes annotated directly (1):
- trpD (anthranilate synthase subunit TrpD): involved in, IBA

GO term: phenazine biosynthetic process
The chemical reactions and pathways resulting in the formation of a phenazine antibiotic, a polycyclic pyrazine with two nitrogen atoms in the ring.
Identifier: GO:0002047
Parent terms: is a antibiotic biosynthetic process
